Organism: Homo sapiens
Source: Harmonizome dataset DisGeNET Gene-Disease Associations
Set type: disease
Association: gene-disease associations curated from genetic association studies
Measurement: genetic association by data aggregation from genome-wide association and other genetic association studies

Genes (9):
- ADA (adenosine deaminase)
- EZH2 (enhancer of zeste 2 polycomb repressive complex 2 subunit)
- IFNG (interferon gamma)
- IL18 (interleukin 18)
- IL1RN (interleukin 1 receptor antagonist)
- MAS1 (MAS1 proto-oncogene, G protein-coupled receptor)
- STAT1 (signal transducer and activator of transcription 1)
- TMEM201 (transmembrane protein 201)
- TNF (tumor necrosis factor)

Gene list: Secondary Haemophagocytic Lymphohistiocytosis
Link: https://www.disgenet.org/browser/0/1/0/C4054044
